Organism: Mus musculus
Source: Alliance of Genome Resources disease annotations
Evidence codes: IEA electronic annotation

Associated genes (1):
- Lamb2 (laminin, beta 2): implicated via orthology, IEA based on LAMB2 (Hsa)

Disease: nephrotic syndrome type 5
A familial nephrotic syndrome characterized by prenatal or neonatal onset of progressive renal failure with proteinurea and edema that has material basis in homozygous or compound heterozygous mutation in the LAMB2 gene on chromosome 3p.
Identifier: DOID:0080380
Synonyms: Diffuse Renal Mesangial Sclerosis, with Ocular Abnormalities; nephrotic syndrome type 5, with or without ocular abnormalities; NPHS5
Parent terms: is a autosomal recessive disease; is a Congenital Nephrotic Syndrome with or without Ocular Abnormalities; is a Sclerosis
